# Floppy infant syndrome

Organism: Homo sapiens
Source: DisGeNET, all sources
Class: Disease or Syndrome

Score 0.1 to 0.3 (1):
- MECP2 (methyl-CpG binding protein 2)

Score below 0.1, mostly text-mined (30):
NALCN UNC80 MTM1 RYR1 PREPL TBCK ACTA1 CACNA1A CHRNA7 CLCN4 ATN1 GBE1 HLCS HSD17B4 LAMA2 TRPM1 PYY RPS19 SLC3A1 SLC16A2 CNTNAP1 SCO2 FAN1 KCNK9 CYCS
MAGEL2 MTMR10 SPTBN4 STAC3 PTLS

UMLS: C0270971
